Disease: Familial Amyloid Polyneuropathies
Species: Homo sapiens
Database: Alliance of Genome Resources disease annotations
Description: Inherited disorders of the peripheral nervous system associated with the deposition of AMYLOID in nerve tissue. The different clinical types based on symptoms correspond to the presence of a variety of mutations in several different proteins including transthyretin (PREALBUMIN); APOLIPOPROTEIN A-I; and GELSOLIN.
Identifier: DOID:9001512
Synonyms: Amyloid Neuropathy Type 1; Appalachian Type Familial Amyloid Polyneuropathy; British Type Amyloid Polyneuropathy; familial amyloid neuropathies; Familial Amyloid Neuropathy, Andrade Type; Familial Amyloid Polyneuropathies
Parent terms: is a Nervous System Heredodegenerative Disorders; is a Familial Amyloidosis; is a Amyloid Neuropathies
Child terms with annotated genes: hereditary systemic amyloidosis 1 (1); lattice corneal dystrophy (3)
Evidence codes: IAGP association of genotype and phenotype

Associated genes (1):
- TGFBI (transforming growth factor beta induced): implicated, IAGP

Further genes annotated to more specific terms (4):
- CLU (clusterin)
- GSN (gelsolin)
- TACSTD2 (tumor associated calcium signal transducer 2)
- TTR (transthyretin)
